Organism: Mus musculus
Source: Mouse Genome Informatics, Mammalian Phenotype annotations of single-gene genotypes

Genes whose perturbation gives this phenotype (3):
- Dll4 (delta like canonical Notch ligand 4): Dll4<tm1Grid>/Dll4<+> PMID:15466160
- Rbpj (recombination signal binding protein for immunoglobulin kappa J region): Rbpj<tm1Kyo>/Rbpj<tm1Kyo> PMID:15466160
- Tbx18 (T-box18): Tbx18<tm1Akis>/Tbx18<tm1Akis> PMID:16709898

Phenotype: abnormal common cardinal vein morphology
any structural anomaly of the anastomosis of the anterior and posterior cardinal veins that returns blood to the developing heart
Identifier: MP:0004786
Synonyms: abnormal Cuvier duct morphology; abnormal duct of Cuvier
Parent terms: is a abnormal cardinal vein morphology
